Organism: Rattus norvegicus
Source: miEAA, GO Annotations indirect mature

microRNAs (7):
rno-miR-130a-3p, rno-miR-290, rno-miR-30a-5p, rno-miR-30b-5p, rno-miR-30c-5p, rno-miR-30e-5p, rno-miR-382-5p

microRNA set: urogenital system development (GO:0001655)
